GO term: peripheral nervous system myelin maintenance
Species: Rattus norvegicus
Database: Gene Ontology annotations
Description: The process in which the structure and material content of mature peripheral nervous system myelin is kept in a functional state.
Identifier: GO:0032287
Synonyms: myelin maintenance in peripheral nervous system; peripheral nervous system myelin sheath maintenance
Parent terms: is a myelin maintenance; part of myelination in peripheral nervous system
Aspect: biological process
Evidence codes: IBA biological aspect of ancestor; IEA electronic annotation; ISO sequence orthology; ISS sequence or structural similarity

Genes annotated directly (5):
- Plec (plectin): involved in, ISO
- Sod1 (superoxide dismutase 1): acts upstream of or within, ISO | involved in, ISS
- Prx (periaxin): involved in, IBA; ISO
- Pals1 (protein associated with LIN7 1, MAGUK p55 family member): involved in, IEA; ISO
- Ndrg1 (N-myc downstream regulated 1): involved in, ISO

Genes annotated directly: acts upstream of or within, ISO (4):
Akt1 Akt2 Fa2h Sh3tc2
